Organism: Homo sapiens
Source: Probes & Drugs

Targets (4):
- FFP: biochemical pActivity 4.1
- HPGD (15-hydroxyprostaglandin dehydrogenase): biochemical pActivity 4.6
- RORC (RAR related orphan receptor C): biochemical pActivity 4.8
- ALDH1A1 (aldehyde dehydrogenase 1 family member A1): biochemical pActivity 4.4

Compound: PD233882
